MP_FAILURE_OF_SPERM_EGG_FUSION
Mus musculus, MSigDB 2026.2.Mm, Mammalian Phenotype Ontology

failure to initiate and/or complete the binding and fusion of a sperm with the plasma membrane of the oocyte during the process of fertilization

Exact source: MP:0031010

Members (7):
Spaca6, Tmem95, Slc35g3, Fer1l5, Tmem81, Frey1, Llcfc1
